ETILEVODOPA
Homo sapiens, DGIdb

Targets (5):
- DRD5 (dopamine receptor D5): TdgClinicalTrial
- DRD2 (dopamine receptor D2): TdgClinicalTrial
- DRD4 (dopamine receptor D4): TdgClinicalTrial
- DRD3 (dopamine receptor D3): agonist; ChEMBL, TdgClinicalTrial
- DRD1 (dopamine receptor D1): TdgClinicalTrial
